Organism: Homo sapiens
Source: DSigDB
Evidence: kinase inhibitor profiling, LINCS panel

Targets (10):
- DDR1 (discoidin domain receptor tyrosine kinase 1): 0.1% of control activity at 10uM
- KIT (KIT proto-oncogene, receptor tyrosine kinase): 2.3% of control activity at 10uM; 1.4% of control activity at 10uM; 4.7% of control activity at 10uM
- MAP3K20 (mitogen-activated protein kinase kinase kinase 20): 6.0% of control activity at 10uM
- EPHA8 (EPH receptor A8): 3.6% of control activity at 10uM
- MAPK14 (mitogen-activated protein kinase 14): 0.5% of control activity at 10uM
- PDGFRB (platelet derived growth factor receptor beta): 1.2% of control activity at 10uM
- MAPK11 (mitogen-activated protein kinase 11): 4.8% of control activity at 10uM
- FRK (fyn related Src family tyrosine kinase): 12.0% of control activity at 10uM
- EPHA3 (EPH receptor A3): 9.8% of control activity at 10uM
- ABL1 (ABL proto-oncogene 1, non-receptor tyrosine kinase): 7.4% of control activity at 10uM; 14.0% of control activity at 10uM; 12.0% of control activity at 10uM; 6.2% of control activity at 10uM

Compound: QL-XI-92
